Organism: Gallus gallus
Source: Gene Ontology annotations
Aspect: molecular function
Evidence codes: IBA biological aspect of ancestor; IEA electronic annotation

Genes annotated directly (4):
- RAD18 (RAD18, E3 ubiquitin protein ligase): enables, IEA
- TIPIN (TIMELESS interacting protein): enables, IBA
- BLM (Bloom syndrome RecQ like helicase): enables, IEA
- WRN (Werner syndrome RecQ like helicase): enables, IEA

GO term: Y-form DNA binding
Binding to a DNA segment shaped like a Y. This shape occurs when DNA contains a region of paired double-stranded DNA on one end and a region of unpaired DNA strands on the opposite end.
Identifier: GO:0000403
Synonyms: splayed Y-form DNA binding
Parent terms: is a DNA secondary structure binding
